protein binding (part 6 of 11)
Saccharomyces cerevisiae S288C, Gene Ontology annotations

Binding to a protein.

Identifier: GO:0005515
Synonyms: protein amino acid binding
Parent terms: is a binding
Child terms with annotated genes: SNARE binding (37); G-protein alpha-subunit binding (3); signaling receptor binding (3); calmodulin binding (14); profilin binding (2); cytoskeletal protein binding (114); transcription factor binding (73); enzyme binding (183); protein domain specific binding (19); clathrin binding (15); cyclin binding (6); heat shock protein binding (25); translation initiation factor binding (28); G-protein beta-subunit binding (4); G-protein gamma-subunit binding (1); ubiquitin-like protein binding (54); GTPase activating protein binding (2); histone binding (41); identical protein binding (197); ATP-dependent protein binding (1); phosphatidylinositol 3-kinase binding (1); transmembrane transporter binding (1); dynein light chain binding (1); dynein heavy chain binding (1); dynein intermediate chain binding (2); protein dimerization activity (75); calcium-dependent protein binding (1); cell adhesion molecule binding (4); protein kinase A binding (1); protein-folding chaperone binding (33); phosphoprotein binding (13); misfolded protein binding (12); dynein light intermediate chain binding (1); importin-alpha family protein binding (2); translation elongation factor binding (10); proline-rich region binding (1); scaffold protein binding (3); cullin family protein binding (4); modification-dependent protein binding (16); cargo receptor ligand activity (1); splicing factor binding (2)
Aspect: molecular function
Evidence codes: IDA direct assay; IPI physical interaction

Genes annotated directly, continued:
- HHT2: enables, IPI with UniProtKB:P02309 (occurs in RNA polymerase I upstream activating factor complex) PMID:11500378; IPI with STH1 PMID:12697820; IPI with BDF1 PMID:14690608; IPI with SET2 PMID:16959570; 34 more
- LIP1: enables, IPI with LAC1 PMID:15692566; IPI with LAG1 PMID:15692566; IPI with LAG1 PMID:18719252; IPI with LAC1 PMID:37968396
- SMC4: enables, IPI with BRN1 PMID:10811823; IPI with SMC2 PMID:10811823; IPI with YCS4 PMID:10811823; IPI with YCG1 PMID:10811823; 4 more
- DBP1: enables, IPI with DED1 PMID:18467557; IPI with DED1 PMID:31454312
- CCA1: enables, IPI with ENO2 PMID:11805826; IPI with ENO2 PMID:16429126
- NBL1: enables, IPI with SLI15 PMID:19158380; IPI with BIR1 PMID:19158380
- EUG1: enables, IPI with EPS1 (has input EPS1) PMID:16002399
- BCK2 (Bck2p): enables, IPI with KSS1 PMID:11805837; IPI with KIN2 PMID:20489023; IPI with KSS1 PMID:20489023; IPI with FUS3 PMID:20489023; 1 more
- MPC54: enables, IPI with NUD1 PMID:10899120; IPI with SPO21 PMID:10899120; IPI with ADY3 PMID:11742972; IPI with SPO21 PMID:12796288
- SAE3: enables, IPI with MEI5 (occurs in nuclear chromosome) PMID:15620352
- NOP1: enables, IPI with KRR1 (occurs in ribonucleoprotein complex; occurs in nucleolus) PMID:11027267; IPI with KRR1 (occurs in ribonucleoprotein complex; occurs in nucleolus) PMID:12150911; IPI with ENP1 (occurs in ribonucleoprotein complex) PMID:12150911; IPI with NOP58 (occurs in ribonucleoprotein complex) PMID:12150911; 17 more
- NHP2: enables, IPI with NAF1 PMID:11283351; IPI with NAF1 PMID:14690591; IPI with PRP43 PMID:16227579; IPI with CBF5 PMID:16429126; 11 more
- SMC5: enables, IPI with NSE1 (occurs in Smc5-Smc6 complex) PMID:11927594; IPI with MMS21 PMID:14690591; IPI with NSE4 PMID:14690591; IPI with NSE5 PMID:14690591; 15 more
- VIR1: enables, IPI with MUM2 PMID:16429126; IPI with MUM2 PMID:18719252; IPI with MUM2 PMID:37968396
- CAP2: enables, IPI with CAP1 PMID:10688190; IPI with CAP1 PMID:11805826; IPI with CAP1 PMID:16429126; IPI with AIM21 PMID:16429126; 3 more
- PEP12: enables, IPI with YKT6 PMID:12453154; IPI with YKT6 PMID:16429126; IPI with GET3 PMID:25745174
- AFT1: enables, IPI with GRX3 PMID:10688190; IPI with GRX4 PMID:16648636; IPI with GRX3 PMID:16648636; IPI with GRX3 PMID:21179020; 1 more
- UBA3: enables, IPI with ULA1 PMID:10688190; IPI with ULA1 PMID:16429126; IPI with ULA1 PMID:18719252
- NUP2 (nucleoporin NUP2): enables, IPI with SRP1 PMID:11805837; IPI with SRP1, KAP95 PMID:12065587; IPI with KAP95 PMID:12065587; IPI with SRP1 PMID:14532109; 9 more
- YDR131C: enables, IPI with SKP1 PMID:11805837; IPI with SKP1 PMID:14747994
- LSM6: enables, IPI with LSM2 PMID:10688190; IPI with LSM4 PMID:10688190; IPI with LSM8 PMID:10688190; IPI with PAT1 PMID:10900456; 26 more
- FAR11: enables, IPI with TPD3 PMID:10688190; IPI with FAR3 PMID:12588993; IPI with FAR3 PMID:16429126; IPI with TPD3 PMID:18719252; 2 more
- PSY2: enables, IPI with RAD53 PMID:10688190; IPI with PPH3 PMID:11805837; IPI with RAD53 PMID:16085932; IPI with SPT5 PMID:16085932; 20 more
- PIF1: enables, IPI with SMT3 PMID:21743457
- TAF13: enables, IPI with TAF10 (occurs in transcription factor TFIID complex) PMID:10788514; IPI with TAF10 (occurs in transcription factor TFIID complex) PMID:12138208; IPI with TAF11 PMID:12582245; IPI with TAF11 PMID:16429126; 4 more
- ATG20 (Atg20p): enables, IPI with SNX4 PMID:10688190; IPI with SNX4 PMID:12048214; IPI with SNX4 PMID:15263065; IPI with YIP1 PMID:15263065; 4 more
- SEM1: enables, IPI with PRE1 PMID:15572408; IPI with RPN2 PMID:15572408; IPI with RPT1 PMID:15572408; IPI with RPT6 PMID:15572408; 14 more
- SLX9: enables, IPI with ENP1 PMID:16429126; IPI with ENP1 PMID:18467557; IPI with ENP1 PMID:29054886; IPI with ENP1 PMID:37968396
- ARP7: enables, IPI with ARP9 PMID:12805231; IPI with ARP9 (occurs in SWI/SNF complex) PMID:12805231; IPI with ARP9 (occurs in SWI/SNF complex) PMID:15506919; IPI with NPL6 PMID:16204215; 3 more
- HDA3: enables, IPI with HDA1 PMID:11287668; IPI with HDA2 PMID:11287668; IPI with HDA1 PMID:16429126; IPI with HDA2 PMID:16429126; 3 more
- MAF1: enables, IPI with RPO31 PMID:16429126; IPI with RPC34 PMID:16429126; IPI with RPO31 PMID:21383183; IPI with RPO31 PMID:32066962; 3 more
- EFT1: enables, IPI with SKP1 (occurs in SCF ubiquitin ligase complex) PMID:11283612; IPI with RPP0 PMID:12410829; IPI with DPH2 PMID:18467557; IPI with EMW1 PMID:18467557; 4 more
- PCL8: enables, IPI with PHO85 PMID:10688190; IPI with PHO85 PMID:16429126; IPI with PHO85 PMID:18719252; IPI with PHO85 PMID:20489023; 2 more
- TAP42: enables, IPI with PPH21 PMID:10329624; IPI with PPH22 PMID:10329624; IPI with TOR2 PMID:10329624; IPI with SIT4 PMID:11805837; 17 more
- DUN1: enables, IPI with RAD50 PMID:11805837; IPI with SRS2 PMID:11805837; IPI with RAD53 PMID:11805837; IPI with MGT1 PMID:11805837; 5 more
- DBP10: enables, IPI with NOC2 PMID:16429126; IPI with LOC1 PMID:16429126; IPI with SPB1 PMID:25877921; IPI with DRS1 PMID:25877921; 24 more
- ELP2: enables, IPI with IKI3 (occurs in transcription elongation factor complex) PMID:11435442; IPI with IKI1 (occurs in transcription elongation factor complex) PMID:11689709; IPI with ELP4 (occurs in transcription elongation factor complex) PMID:11689709; IPI with ELP3 (occurs in transcription elongation factor complex) PMID:11689709; 24 more
- CYC8: enables, IPI with TUP1 PMID:10722672; IPI with PGD1 PMID:10722672; IPI with TUP1 PMID:11069890; IPI with RPD3 PMID:11069890; 9 more
- SPC19 (Spc19p): enables, IPI with SPC34 PMID:10688190; IPI with SPC34 PMID:11283351; IPI with SPC34 PMID:12925767; IPI with SPC34 PMID:37968396
- PEX4: enables, IPI with PEX22 PMID:12876220; IPI with PEX22 PMID:18719252; IPI with PEX22 PMID:22085930; IPI with IPA1 (has input IPA1) PMID:29519818
- SLS1: enables, IPI with MTF2 PMID:16429126; IPI with MTF2 PMID:37968396
- TIM13: enables, IPI with TIM8 PMID:18706423
- CKB1: enables, IPI with CKA2 PMID:10688190; IPI with CKB2 PMID:10688190; IPI with CKA1 PMID:11805837; IPI with CKA1 PMID:16429126; 17 more
- YCK1: enables, IPI with SOD1 PMID:11805837; IPI with YCK2 PMID:11805837; IPI with UBR1 PMID:19033468; IPI with SOD1 PMID:23332757; 1 more
- FAR8: enables, IPI with FAR7 PMID:12588993; IPI with FAR3 PMID:12588993; IPI with UniProtKB:P02994 PMID:16429126; IPI with FAR7 PMID:18719252; 2 more
- RAD6: enables, IPI with RAD18 PMID:10688190; IPI with UBR2 PMID:15504724; IPI with UBR1 PMID:1651502; IPI with UBR2 PMID:18070918; 11 more
- VPS33 (tethering complex ATP-binding subunit VPS33): enables, IPI with PEP5 (occurs in fungal-type vacuole; occurs in HOPS complex) PMID:10944212; IPI with PEP3 (occurs in fungal-type vacuole; occurs in HOPS complex) PMID:10944212; IPI with VPS41 (occurs in fungal-type vacuole; occurs in HOPS complex) PMID:10944212; IPI with VPS16 (occurs in fungal-type vacuole; occurs in HOPS complex) PMID:10944212; 25 more
- BET1: enables, IPI with ATG8 PMID:10837468
- ECM32: enables, IPI with SUP35 PMID:10836794
- RTN2: enables, IPI with RTN1 PMID:16469703; IPI with YOP1 PMID:16469703; IPI with UniProtKB:P03588 PMID:20805477; IPI with RTN1 PMID:31454312; 1 more
- ALG14: enables, IPI with ALG13 (occurs in endoplasmic reticulum) PMID:16100110
- RRN7: enables, IPI with RRN6 PMID:10688190; IPI with RRN6 PMID:18719252; IPI with RRN6 PMID:37968396; IPI with RRN11 PMID:37968396; 3 more
- NCS6: enables, IPI with UBA4 PMID:19145231; IPI with URM1 PMID:19145231; IPI with NCS2 PMID:19145231; IPI with TUM1 PMID:19145231; 2 more
- RSC6: enables, IPI with RSC8 (occurs in RSC-type complex) PMID:11283351; IPI with RSC8 (occurs in RSC-type complex) PMID:11931764; IPI with RSC8 (occurs in RSC-type complex) PMID:14729968; IPI with RSC58 (occurs in RSC-type complex) PMID:14729968; 10 more
- JNM1: enables, IPI with ARP1 PMID:16291862; IPI with ARP10 PMID:16291862; IPI with NIP100 PMID:18245366; IPI with ARP1 PMID:18245366; 2 more
- TAF10: enables, IPI with TAF8 (occurs in transcription factor TFIID complex) PMID:10688190; IPI with TAF11 (occurs in transcription factor TFIID complex) PMID:10688190; IPI with TAF13 (occurs in transcription factor TFIID complex) PMID:10788514; IPI with TAF6 (occurs in transcription factor TFIID complex) PMID:10788514; 26 more
- TRA1: enables, IPI with ESA1 (occurs in histone acetyltransferase complex) PMID:10487762; IPI with ADA2 (occurs in SLIK (SAGA-like) complex; occurs in SAGA complex) PMID:12186975; IPI with ADA2 (occurs in SLIK (SAGA-like) complex; occurs in SAGA complex) PMID:12446794; IPI with ESA1 (occurs in histone acetyltransferase complex) PMID:15045029; 34 more
- NUP192: enables, IPI with NIC96 PMID:16429126; IPI with NIC96 PMID:21784248; IPI with ASM4 PMID:21784248; IPI with NUP145 PMID:26344569; 4 more
- TFC1: enables, IPI with TFC7 PMID:16429126; IPI with TFC7 PMID:17409385; IPI with TFC7 PMID:37968396
- TOA1: enables, IPI with TOA2 PMID:16429126; IPI with TOA2 PMID:18719252; IPI with TOA2 PMID:37968396; IPI with UniProtKB:P32085 PMID:8415761
- RRP40 (exosome non-catalytic core subunit RRP40): enables, IPI with SKI6 PMID:16429126; IPI with DIS3 PMID:16429126; IPI with SKI6 PMID:16729021; IPI with CSL4 PMID:16729021; 14 more
- MCM2: enables, IPI with CDC6 PMID:11237870; IPI with DIA2 PMID:11805837; IPI with MCM4 (occurs in MCM complex) PMID:12480933; IPI with MCM4 (occurs in MCM complex) PMID:18719252; 19 more
- ATG2: enables, IPI with ATG18 PMID:11805837; IPI with ATG18 PMID:16429126; IPI with ATG18 PMID:23230146; IPI with ATG18 PMID:37968396
- DAD4: enables, IPI with DAD1 (occurs in DASH complex; occurs in kinetochore) PMID:12408861; IPI with DAD1 (occurs in DASH complex; occurs in kinetochore) PMID:18719252; IPI with DAD1 (occurs in DASH complex; occurs in kinetochore) PMID:37968396
- SIP2: enables, IPI with SNF1 PMID:10688190; IPI with SNF4 PMID:10688190; IPI with SNF1 PMID:11805837; IPI with SNF4 PMID:11805837; 11 more
- PAA1: enables, IPI with PTC4 PMID:10688190; IPI with PTC2 PMID:10688190; IPI with PTC3 PMID:11283351; IPI with PTC3 PMID:11805837; 12 more
- MNN10 (alpha-1,6-mannosyltransferase): enables, IPI with ANP1 PMID:10037752; IPI with MNN11 PMID:10037752; IPI with HOC1 PMID:10037752; IPI with ANP1 PMID:16429126; 6 more
- RVB1: enables, IPI with RVB2 PMID:10787406; IPI with RVB2 PMID:11278922; IPI with RVB2 PMID:11283351; IPI with RVB2 PMID:11805837; 15 more
- ACE2: enables, IPI with CRM1 PMID:18715118; IPI with CBK1 PMID:18715118; IPI with CBK1 PMID:20489023; IPI with CBK1 PMID:25966461; 1 more
- CEF1: enables, IPI with BUD31 (occurs in spliceosomal complex) PMID:11805826; IPI with PRP19 (occurs in spliceosomal complex; occurs in Prp19 complex) PMID:11805826; IPI with SYF1 (occurs in spliceosomal complex) PMID:11805826; IPI with CLF1 (occurs in spliceosomal complex) PMID:11805826; 34 more
- MTR3: enables, IPI with RRP42 PMID:10688190; IPI with RRP42 PMID:11283351; IPI with RRP42 PMID:15951817; IPI with SKI6 PMID:16429126; 18 more
- TIM21: enables, IPI with TIM23 (occurs in mitochondrion) PMID:15797382; IPI with TOM22 PMID:15797382; IPI with TIM50 (occurs in mitochondrion) PMID:15797382; IPI with TIM23 (occurs in mitochondrion) PMID:16107694; 7 more
- BOP2: enables, IPI with SKP1 PMID:11805837; IPI with SKP1 PMID:18719252; IPI with SKP1 PMID:19882662
- STE7: enables, IPI with KSS1 PMID:10688190; IPI with KSS1 PMID:11283351; IPI with KSS1 PMID:11805837; IPI with FUS3 PMID:15020407; 18 more
- SAK1: enables, IPI with CDC14 PMID:20489023
- MPH1: enables, IPI with SMC5 PMID:19995966
- DPB4: enables, IPI with DLS1 (occurs in CHRAC) PMID:15024052; IPI with DPB3 PMID:16429126; IPI with DLS1 (occurs in CHRAC) PMID:16429126; IPI with DPB3 PMID:18719252; 3 more
- YPT1: enables, IPI with YIF1 PMID:10970842; IPI with GDI1 PMID:11785952; IPI with YIP3 PMID:11785952; IPI with SEC4 PMID:11805837; 11 more
- ECM16: enables, IPI with MPP10 PMID:10982841; IPI with MPP10 PMID:12068309; IPI with UTP22 (occurs in ribonucleoprotein complex) PMID:12150911; IPI with UTP22 (occurs in ribonucleoprotein complex) PMID:16429126; 5 more
- VMA13: enables, IPI with VMA7 PMID:16429126; IPI with VMA6 PMID:18467557; IPI with VPH1 PMID:18467557; IPI with VMA7 PMID:18467557; 7 more
- BFR2: enables, IPI with LCP5 PMID:10688190; IPI with HCA4 PMID:24357410; IPI with MPP10 PMID:24357410; IPI with ENP2 PMID:24357410; 7 more
- TFA2: enables, IPI with TFA1 PMID:10688190; IPI with TFA1 PMID:16429126; IPI with TFA1 PMID:37968396
- APC1: enables, IPI with MND2 (occurs in anaphase-promoting complex) PMID:12477395; IPI with MND2 (occurs in anaphase-promoting complex) PMID:12609981; IPI with DOC1 (occurs in anaphase-promoting complex) PMID:21186364; IPI with MND2 (occurs in anaphase-promoting complex) PMID:37968396; 2 more
- HIF1: enables, IPI with HAT2 PMID:11805837; IPI with UniProtKB:P02309 PMID:16429126; IPI with HAT2 PMID:16429126; IPI with UniProtKB:P02309 PMID:18467557; 6 more
- SSK1: enables, IPI with SSK22 PMID:11805837; IPI with SSK2 PMID:11805837; IPI with SSK2 PMID:16429126; IPI with SSK2 PMID:18467557; 6 more
- LDO16: enables, IPI with PDR18 PMID:23831759
- GLK1: enables, IPI with EMI2 PMID:11283351; IPI with EMI2 PMID:37968396
- RAD14: enables, IPI with RAD1 PMID:11805837; IPI with RAD1 PMID:8621533
- MAK16: enables, IPI with URB1 PMID:25877921; IPI with RPF1 PMID:25877921; IPI with NOC2 PMID:25877921; IPI with RLP7 PMID:25877921; 6 more
- MDH1: enables, IPI with SSA2 PMID:16429126
- POP6: enables, IPI with POP5 PMID:11880623; IPI with POP7 PMID:11880623; IPI with POP4 (occurs in ribonuclease MRP complex) PMID:11880623; IPI with RPR2 PMID:11880623; 14 more
- VMA6: enables, IPI with VPH1 PMID:11823419; IPI with VPH1 PMID:16429126; IPI with STV1 PMID:16429126; IPI with VMA7 PMID:16429126; 34 more
- CTK2: enables, IPI with CTK3 PMID:11118453; IPI with CTK1 PMID:11118453; IPI with CTK3 PMID:16429126; IPI with CTK1 PMID:16429126; 5 more
- URM1: enables, IPI with UBA4 PMID:10688190; IPI with UBA4 PMID:18719252; IPI with UBA4 PMID:19145231; IPI with NCS6 PMID:19145231; 4 more
- UTP30: enables, IPI with UTP18 PMID:11805837; IPI with UTP18 PMID:29054886; IPI with UTP18 PMID:37968396
- SUS1: enables, IPI with CDC31 PMID:15311284; IPI with TRA1 PMID:15311284; IPI with SAC3 PMID:15311284; IPI with SAC3 PMID:20007317; 10 more
- RHO3: enables, IPI with EXO70 PMID:16249794; IPI with EXO70 PMID:17717527
- UBC9: enables, IPI with SMT3 PMID:10688190; IPI with SMT3 PMID:11283351; IPI with SMT3 PMID:18719252; IPI with SMT3 PMID:37968396
- PBP1: enables, IPI with MKT1 PMID:15082763; IPI with LSM12 PMID:16429126; IPI with LSM12 PMID:18467557; IPI with LSM12 PMID:18719252; 1 more
- ANP1: enables, IPI with MNN9 PMID:10037752; IPI with MNN10 PMID:10037752; IPI with MNN9 PMID:16429126; IPI with MNN11 PMID:16429126; 10 more
- CDC123: enables, IPI with DMA1 PMID:10688190; IPI with GCD11 PMID:11805837; IPI with GCD11 PMID:16429126; IPI with GCD11 PMID:18719252; 6 more
- SEC6: enables, IPI with EXO70 PMID:16249794; IPI with EXO70 PMID:16429126; IPI with SEC8 PMID:16429126; IPI with SEC5 PMID:16429126; 11 more
- YCL046W: enables, IPI with SNF4 PMID:10688190; IPI with SNF4 PMID:11283351; IPI with SNF4 PMID:18719252
- NUP1: enables, IPI with KAP95 PMID:16429126; IPI with KAP95 PMID:17418788; IPI with KAP95 PMID:18467557; IPI with KAP95 PMID:37968396; 1 more
- UPS2: enables, IPI with MDM35 PMID:20622808; IPI with MDM35 PMID:20657548; IPI with MDM35 PMID:37968396
- SPC34: enables, IPI with SPC19 PMID:10688190; IPI with SPC19 PMID:11283351; IPI with DUO1 PMID:12925767; IPI with DAM1 (occurs in kinetochore) PMID:12925767; 4 more
- POT1: enables, IPI with PEX7 PMID:10688190; IPI with PEX7 PMID:18719252; IPI with PEX7 PMID:23812376; IPI with PEX21 PMID:23812376; 2 more
- TCO89: enables, IPI with TOR1 PMID:14736892; IPI with NAP1 PMID:20489023; IPI with TOR1 PMID:20489023; IPI with NAP1 PMID:37968396
- EST3: enables, IPI with EST2 PMID:16862158
- ADD66: enables, IPI with PBA1 PMID:17707236; IPI with PBA1 PMID:21499243; IPI with PBA1 PMID:22930756; IPI with PBA1 PMID:37968396
- RHO1: enables, IPI with SEC3 PMID:20062059; IPI with AIM44 PMID:23468594; IPI with RDI1 PMID:37968396; IPI with FKS1 PMID:8602515; 3 more
- RGD3: enables, IPI with LSB3 PMID:14737190; IPI with LSB3 PMID:19841731
- VPS28: enables, IPI with STP22 PMID:16429126; IPI with STP22 PMID:16615894; IPI with SRN2 (occurs in ESCRT I complex) PMID:16615894; IPI with VPS36 PMID:17215868; 3 more
- RCR2: enables, IPI with RSP5 PMID:16606443
- UGP1: enables, IPI with PSK1 PMID:11805837; IPI with PSK1 PMID:20489023; IPI with PSK2 PMID:20489023; IPI with PSK1 PMID:37968396
- AGA1: enables, IPI with AGA2 PMID:11278672
- CSE2: enables, IPI with MED4 PMID:10688190; IPI with MED7 PMID:15477388; IPI with MED1 PMID:15477388; IPI with MED4 PMID:15477388; 5 more
- GET4: enables, IPI with GET3 PMID:11283351; IPI with SGT2 PMID:16429126; IPI with SGT2 PMID:20106980; IPI with GET3 PMID:20106980; 13 more
- ARC18: enables, IPI with ARP2 PMID:11805826; IPI with ARC19 PMID:11805826; IPI with ARC40 PMID:11805826; IPI with ARC35 PMID:11805826; 20 more
- VMS1: enables, IPI with CDC48 PMID:11805826; IPI with CDC48 PMID:16429126; IPI with CDC48 PMID:21070972; IPI with CDC48 PMID:37968396
- HHT1: enables, IPI with UniProtKB:P02309 (occurs in RNA polymerase I upstream activating factor complex) PMID:11500378; IPI with STH1 PMID:12697820; IPI with BDF1 PMID:14690608; IPI with SET2 PMID:16959570; 34 more
- UTR1 (NADH/NAD(+) kinase): enables, IPI with YEF1 PMID:11283351; IPI with YEF1 PMID:16429126; IPI with YEF1 PMID:31454312; IPI with YEF1 PMID:37968396
- RNH201: enables, IPI with RNH202 PMID:14734815; IPI with RNH203 PMID:14734815; IPI with RNH202 PMID:16429126; IPI with RNH202 PMID:22004424; 3 more
- ERP4: enables, IPI with EMP24 PMID:16093310; IPI with EMP24 PMID:16429126; IPI with ERP1 PMID:16429126; IPI with ERP6 PMID:18467557; 10 more
- SPO21: enables, IPI with ADY3 PMID:10688190; IPI with NUD1 PMID:10899120; IPI with MPC54 PMID:10899120; IPI with ADY3 PMID:11283351; 4 more
- TRF5: enables, IPI with MTR4 PMID:15828860; IPI with MTR4 PMID:15935758; IPI with MTR4 PMID:16374505; IPI with MTR4 PMID:37070168; 1 more
- MPS2: enables, IPI with BBP1 PMID:10654940; IPI with SPC24 PMID:11087867; IPI with SPC24 PMID:11952896; IPI with BBP1 PMID:11952896; 4 more
- RRS1: enables, IPI with EBP2 PMID:18467557; IPI with EBP2 PMID:21822217; IPI with MPS3 PMID:21822217; IPI with RPF2 PMID:21926967; 6 more
- DBP5 (ATP-dependent RNA helicase DBP5): enables, IPI with ZDS1 PMID:15619606; IPI with GFD1 PMID:15619606; IPI with GLE1 PMID:19805289; IPI with GLE1 PMID:21441902
- MNN11: enables, IPI with HOC1 PMID:10037752; IPI with MNN10 PMID:10037752; IPI with ANP1 PMID:16429126; IPI with HOC1 PMID:16429126; 6 more
- MAK11: enables, IPI with RRP15 PMID:25877921; IPI with RRP15 PMID:37968396
- SDH5: enables, IPI with SDH1 PMID:19628817
- RIF1: enables, IPI with RAP1 PMID:23746845
- GAS1: enables, IPI with SIR2 PMID:19541632
- PLP1: enables, IPI with STE4 PMID:10749875; IPI with STE18 PMID:10749875
- IRE1: enables, IPI with DCR2 PMID:16990850
- NCR1: enables, IPI with PDR5 PMID:23831759
- PRE5: enables, IPI with PRE10 PMID:11595789; IPI with PRE10 PMID:16429126; IPI with PRE2 PMID:16429126; IPI with PRE2 PMID:17892321; 5 more
- MAD2 (spindle checkpoint protein MAD2): enables, IPI with MAD1 PMID:10436016; IPI with CDC20 PMID:10688190; IPI with CDC20 PMID:10704439; IPI with MAD3 PMID:10704439; 8 more
- CKS1: enables, IPI with CLB1 PMID:10688190; IPI with CLB2 PMID:10688190; IPI with CLB3 PMID:10688190; IPI with CDC28 PMID:10913169; 12 more
- PRC1: enables, IPI with TFS1 PMID:16429126; IPI with DER1 PMID:16619026; IPI with HRD3 PMID:16619026; IPI with HRD1 PMID:16619026; 11 more
- NIC96: enables, IPI with NUP53 PMID:10688190; IPI with NUP192 PMID:16429126; IPI with NUP57 PMID:16429126; IPI with NUP49 PMID:16429126; 9 more
- MTF2: enables, IPI with SLS1 PMID:16429126; IPI with SLS1 PMID:37968396
- EPT1: enables, IPI with CPT1 PMID:18467557; IPI with CPT1 PMID:31454312; IPI with CPT1 PMID:37968396
- YKU70 (ATP-dependent DNA helicase YKU70): enables, IPI with YKU80 PMID:16429126; IPI with SMT3 PMID:21743457; IPI with YKU80 PMID:37968396
- DOP1: enables, IPI with MON2 PMID:16301316; IPI with MON2 PMID:16429126; IPI with NEO1 PMID:20477991; IPI with MON2 PMID:20477991; 1 more
- PAP2: enables, IPI with SSC1 PMID:11805837; IPI with AIR1 PMID:11805837; IPI with MTR4 PMID:11805837; IPI with AIR2 PMID:11805837; 18 more
- MUK1: enables, IPI with GCD7 PMID:10688190; IPI with GCD7 PMID:18719252; IPI with GCD7 PMID:37968396
- PTA1: enables, IPI with SSU72 PMID:12819204; IPI with PAP1 PMID:16429126; IPI with PTI1 PMID:16429126; IPI with FIP1 PMID:16429126; 16 more
- OPI1: enables, IPI with SIN3 PMID:11454208; IPI with SCS2 PMID:16004875; IPI with SIN3 PMID:16429126; IPI with SCS2 PMID:16429126; 2 more
- RPB8: enables, IPI with RPC40 PMID:16429126; IPI with RPC34 PMID:16429126; IPI with RSP5 PMID:16606443; IPI with RPC40 PMID:17937913; 28 more
- CDC12 (septin CDC12): enables, IPI with CDC11 PMID:10688190; IPI with GIC1 PMID:10688190; IPI with GIC2 PMID:10688190; IPI with SPC24 PMID:11087867; 17 more
- LCD1: enables, IPI with MEC1 (occurs in nucleus) PMID:10950868; IPI with MEC1 (occurs in nucleus) PMID:11060031; IPI with MEC1 (occurs in nucleus) PMID:15755447; IPI with MEC1 (occurs in nucleus) PMID:19028869; 5 more
- TRS85: enables, IPI with TRS20 PMID:16429126; IPI with TRS20 PMID:20375281; IPI with TRS20 PMID:21453443; IPI with TRS20 PMID:37968396
- UTP6: enables, IPI with UTP18 PMID:11805837; IPI with MPP10 PMID:12068309; IPI with KRR1 (occurs in ribonucleoprotein complex) PMID:12150911; IPI with UTP22 (occurs in ribonucleoprotein complex) PMID:12150911; 42 more
- COR1 (ubiquinol--cytochrome-c reductase subunit COR1): enables, IPI with QCR2 PMID:11283351; IPI with QCR2 PMID:16429126; IPI with COX1 PMID:17882259; IPI with COX1 PMID:37968396; 1 more
- PHO81: enables, IPI with PHO85 PMID:11805837; IPI with PHO85 PMID:16429126; IPI with PHO85 PMID:18719252; IPI with PHO85 PMID:20489023; 2 more
- BFA1 (Bfa1p): enables, IPI with TEM1 PMID:11805837; IPI with BUB2 PMID:14734533; IPI with GIC1 PMID:14734533; IPI with TEM1 PMID:14734533; 3 more
- LDB17 (Ldb17p): enables, IPI with BZZ1 PMID:11743162; IPI with BZZ1 PMID:17892321; IPI with BZZ1 PMID:19841731
- CHS6: enables, IPI with BCH1 PMID:16429126; IPI with BUD7 PMID:16429126; IPI with CHS5 PMID:16429126; IPI with ARF1 PMID:16498409; 10 more
- DAS2: enables, IPI with URK1 PMID:10688190; IPI with URK1 PMID:11283351; IPI with URK1 PMID:18719252; IPI with URK1 PMID:20489023; 1 more
- PHO86: enables, IPI with ERG29 PMID:16429126; IPI with ERG29 PMID:18467557; IPI with ERG29 PMID:37968396
- UBC12: enables, IPI with UniProtKB:Q13616 PMID:21765416
- ARP4: enables, IPI with ESA1 PMID:10911987; IPI with ESA1 PMID:15485911; IPI with ESA1 PMID:16429126; IPI with ESA1 PMID:21179020; 2 more
- EPO1: enables, IPI with PEA2 PMID:11087867; IPI with PEA2 PMID:18719252; IPI with SCS2 PMID:25083872; IPI with PEA2 PMID:25083872; 1 more
- EXO1: enables, IPI with MLH1 PMID:23435383; IPI with MSH2 PMID:9207118; IPI with UniProtKB:P43246 PMID:9207118
- MTR2: enables, IPI with MEX67 (has input MEX67) PMID:10952996; IPI with MEX67 PMID:10952996; IPI with MEX67 PMID:25618852; IPI with MEX67 PMID:37968396
- CCR4: enables, IPI with CDC39 PMID:11733989; IPI with MOT2 PMID:11733989; IPI with POP2 (occurs in cytoplasm; occurs in P-body; occurs in CCR4-NOT core complex) PMID:11733989; IPI with CAF40 PMID:11733989; 26 more
- MCR1: enables, IPI with RSP5 PMID:16606443
- NOP7: enables, IPI with CIC1 PMID:11583614; IPI with NOG1 PMID:11583614; IPI with ERB1 PMID:11583614; IPI with ERB1 PMID:11805837; 14 more
- VPS64: enables, IPI with FAR3 PMID:10688190; IPI with FAR7 PMID:11805837; IPI with FAR7 PMID:12588993; IPI with FAR3 PMID:12588993; 2 more
- RCY1 (Rcy1p): enables, IPI with SKP1 (occurs in SCF ubiquitin ligase complex) PMID:11283612; IPI with SKP1 (occurs in SCF ubiquitin ligase complex) PMID:14747994; IPI with SKP1 (occurs in SCF ubiquitin ligase complex) PMID:19882662
- ARP2: enables, IPI with ARC40 PMID:11805826; IPI with ARC35 PMID:11805826; IPI with ARC18 PMID:11805826; IPI with ARC40 PMID:11805837; 13 more
- FHL1: enables, IPI with CKB2 PMID:17452446
- MUD2: enables, IPI with MSL5 PMID:16314500; IPI with MSL5 PMID:16429126; IPI with MSL5 PMID:23267104; IPI with MSL5 PMID:37968396
- VPS35: enables, IPI with VPS5 PMID:15263065; IPI with VPS17 PMID:16429126; IPI with VPS29 PMID:16429126; IPI with VPS17 PMID:18467557; 5 more
- RIM20: enables, IPI with RIM101 PMID:11698381
- HEH2 (Heh2p): enables, IPI with SRP1 PMID:16929305; IPI with SNF7 PMID:25303532; IPI with SRP1 PMID:26051712
- SNU114: enables, IPI with AAR2 PMID:16429126; IPI with BRR2 PMID:16429126; IPI with AAR2 PMID:17934474; IPI with BRR2 PMID:17934474; 7 more
- MAK10: enables, IPI with MAK3 PMID:10688190; IPI with MAK3 PMID:16429126; IPI with MAK3 PMID:18719252; IPI with MAK3 PMID:37968396
- VPS27 (ESCRT-0 subunit protein VPS27): enables, IPI with HSE1 PMID:10688190; IPI with HSE1 PMID:16429126; IPI with SEC28 PMID:17101773; IPI with HSE1 PMID:18467557; 5 more
- YAP1: enables, IPI with YBP1 PMID:11283351; IPI with YBP1 PMID:16429126; IPI with CNB1 PMID:16485023; IPI with YBP1 PMID:18467557
- NAN1: enables, IPI with UTP10 (occurs in ribonucleoprotein complex) PMID:12150911; IPI with UTP10 (occurs in ribonucleoprotein complex) PMID:16429126; IPI with UTP8 PMID:16429126; IPI with RRP36 PMID:20038530; 7 more
- PTI1: enables, IPI with PTA1 PMID:16429126; IPI with PTA1 PMID:19188448; IPI with PTA1 PMID:37968396
- IFH1 (Ifh1p): enables, IPI with UTP22 PMID:16429126; IPI with UTP22 PMID:17452446; IPI with UTP22 PMID:37968396
- DUS4 (tRNA dihydrouridine synthase): enables, IPI with YPL108W PMID:18719252; IPI with YPL108W PMID:37968396
- SMD2: enables, IPI with LSM2 PMID:10688190; IPI with SMX3 PMID:10688190; IPI with LSM2 PMID:10900456; IPI with LSM4 PMID:10900456; 7 more
- SEC9: enables, IPI with SRO7 PMID:10402465; IPI with SSO1 PMID:16565726; IPI with SSO1 PMID:17090679; IPI with SSO1 PMID:17392788; 4 more
- TUS1: enables, IPI with SHO1 PMID:14737190; IPI with SHO1 PMID:19841731
- PPZ2: enables, IPI with CAB3 PMID:14690591; IPI with SIS2 PMID:18467557; IPI with CAB3 PMID:18467557; IPI with PPZ1 PMID:20489023; 5 more
- ESF1: enables, IPI with ESF2 PMID:11805837; IPI with HCA4 PMID:14690591; IPI with ESF2 PMID:14690591; IPI with HCA4 PMID:29054886; 9 more
- GCD11: enables, IPI with SUI2 PMID:11805837; IPI with CDC123 PMID:11805837; IPI with SUI3 PMID:16429126; IPI with SUI2 PMID:16429126; 21 more
- SNX4: enables, IPI with ATG20 PMID:10688190; IPI with SNX41 PMID:11283351; IPI with ATG17 PMID:12048214; IPI with ATG20 PMID:12048214; 9 more
- INA22: enables, IPI with INA17 (occurs in mitochondrion) PMID:24942160
- CCS1: enables, IPI with SOD1 PMID:11524675; IPI with SOD1 PMID:16429126; IPI with SOD1 PMID:37968396
- UBP7: enables, IPI with MYO3 PMID:11743162; IPI with HSE1 PMID:11743162; IPI with BZZ1 PMID:11743162; IPI with MYO5 PMID:11743162; 9 more
- YIP1: enables, IPI with YIF1 (occurs in COPII-coated ER to Golgi transport vesicle) PMID:10970842; IPI with YIF1 (occurs in COPII-coated ER to Golgi transport vesicle) PMID:11943201; IPI with VPS17 PMID:15263065; IPI with YPT35 PMID:15263065; 1 more
- RGR1: enables, IPI with NUT2 PMID:15477388; IPI with MED1 PMID:15477388; IPI with NUT2 PMID:16429126; IPI with MED1 PMID:16429126; 3 more
- MOT1: enables, IPI with SPT15 PMID:10788514; IPI with SPT15 PMID:12805227; IPI with SPT15 PMID:16429126; IPI with SPT16 (has input SPT16) PMID:27226635; 2 more
- APL2: enables, IPI with CHC1 PMID:10564262; IPI with APS1 PMID:10564262; IPI with APM2 PMID:10564262; IPI with APM1 PMID:10564262; 20 more
- PRE8 (proteasome core particle subunit alpha 2): enables, IPI with SCL1 PMID:11081519; IPI with PRE9 PMID:11595789; IPI with SCL1 PMID:16429126; IPI with PRE9 PMID:16429126; 16 more
- ESA1: enables, IPI with TRA1 (occurs in histone acetyltransferase complex) PMID:10487762; IPI with ARP4 PMID:10911987; IPI with EAF3 (occurs in histone acetyltransferase complex) PMID:11036083; IPI with TRA1 (occurs in histone acetyltransferase complex) PMID:15045029; 19 more
- RDS2: enables, IPI with ERT1 PMID:11283351; IPI with ERT1 PMID:37968396
- GMC2: enables, IPI with ECM11 (occurs in condensed nuclear chromosome) PMID:23326245
- GLC7: enables, IPI with REG1 PMID:10648618; IPI with BUD14 PMID:10688190; IPI with SCD5 PMID:10688190; IPI with REF2 PMID:10688190; 73 more
- NAM7: enables, IPI with DHH1 PMID:18467557; IPI with DCP2 PMID:18467557; IPI with DHH1 PMID:37070168; IPI with DCP2 PMID:37070168; 3 more
- SEC8: enables, IPI with EXO84 (occurs in exocyst) PMID:10438536; IPI with YSC84 PMID:14737190; IPI with LSB3 PMID:14737190; IPI with EXO70 PMID:16249794; 14 more
- MGM1: enables, IPI with FZO1 (occurs in mitochondrion) PMID:12566426; IPI with UGO1 (occurs in mitochondrion) PMID:12566426; IPI with FZO1 (occurs in mitochondrion) PMID:12808034; IPI with UGO1 (occurs in mitochondrion) PMID:12808034; 1 more
- KGD4: enables, IPI with LPD1 (occurs in mitochondrion) PMID:16429126; IPI with KGD1 (occurs in mitochondrion) PMID:16429126; IPI with LPD1 (occurs in mitochondrion) PMID:25165143; IPI with KGD1 (occurs in mitochondrion) PMID:25165143; 2 more
- DMC1: enables, IPI with MEI5 (occurs in nuclear chromosome) PMID:15620352
- MLH2: enables, IPI with MLH1 (occurs in nucleus) PMID:10570173; IPI with MLH1 (occurs in nucleus) PMID:16429126
- YME1: enables, IPI with MGR1 PMID:16267274; IPI with MGR1 PMID:37968396
- NCS2: enables, IPI with UBA4 PMID:19145231; IPI with URM1 PMID:19145231; IPI with NCS6 PMID:19145231; IPI with TUM1 PMID:19145231; 2 more
- TIM8: enables, IPI with TIM13 PMID:18706423
- SLD5: enables, IPI with PSF1 PMID:10688190; IPI with PSF1 PMID:11283351; IPI with PSF2 PMID:14690591; IPI with PSF1 PMID:14690591; 7 more
- YKR047W: enables, IPI with RSP5 PMID:16606443
- SLX8 (SUMO-targeted ubiquitin ligase complex subunit SLX8): enables, IPI with SLX5 PMID:10688190; IPI with SLX5 PMID:11139495; IPI with SLX5 PMID:37968396
